aminopeptidase activity
Candida albicans SC5314, Gene Ontology annotations

Catalysis of the hydrolysis of a single N-terminal amino acid residue from a polypeptide chain.

Identifier: GO:0004177
Parent terms: is a exopeptidase activity
Child terms with annotated genes: cysteine-type aminopeptidase activity (1); metalloaminopeptidase activity (9)
Aspect: molecular function
Evidence codes: IBA biological aspect of ancestor; ISS sequence or structural similarity; NAS non-traceable author statement

Genes annotated directly (5):
- CAALFM_C303560WA (aminopeptidase): enables, IBA
- CAALFM_C604080WA (methionine aminopeptidase): enables, IBA
- LAP3 (bleomycin hydrolase): enables, NAS PMID:15387822; IBA
- LKH1 (bifunctional aminopeptidase/epoxide hydrolase): enables, IBA
- STE13 (Ste13p): enables, ISS PMID:16055315

Further genes annotated to more specific terms (8):
- LAP41 (metalloaminopeptidase)
- CAALFM_C200360CA (aminopeptidase P)
- CAALFM_C114450CA (putative Xaa-Pro dipeptidase)
- CAALFM_C604180WA (uncharacterized protein)
- CAALFM_C406850CA (methionine aminopeptidase)
- CAALFM_C110820CA (aspartyl aminopeptidase)
- APE2 (metallo-aminopeptidase)
- LAP4 (Lap4p)
